severe pre-eclampsia
Drosophila melanogaster, Alliance of Genome Resources disease annotations

A pre-eclampsia that has symptom at least one of the following: SBP of 160mm HG or higher or DPB of 110mm HG or higher on 2 occasions at least 6 hours apart, proteinuria more than 5g in a 24-hour collection, pulmonary edema or cyanosis, oliguria, persistent headaches, epigastric pain and/or impaired liver function, thrombocytopenia, oligohydramnios, decreased fetal growth or placental abruption.

Identifier: DOID:13129
Synonyms: antepartum severe pre-eclampsia; postpartum severe pre-eclampsia; severe preeclampsia; severe pre-eclampsia, with delivery
Parent terms: is a pre-eclampsia
Child terms with annotated genes: HELLP syndrome (1)
Evidence codes: IEA electronic annotation

Associated genes (7):
- Gpxl (Glutathione peroxidase-like): marker via orthology, IEA based on GPX3 (Hsa)
- Col4a1 (Collagen type IV alpha 1): marker via orthology, IEA based on COL4A2 (Hsa)
- CG31343 (uncharacterized protein): marker via orthology, IEA based on ERAP1 (Hsa)
- Rrp1 (Recombination repair protein 1): implicated via orthology, IEA based on APEX1 (Hsa)
- CG5849 (uncharacterized protein): marker via orthology, IEA based on ERAP1 (Hsa)
- CG4467 (uncharacterized protein): marker via orthology, IEA based on ERAP1 (Hsa), ERAP2 (Hsa), LNPEP (Hsa)
- sax (saxophone): marker via orthology, IEA based on ACVR1 (Hsa)

Further genes annotated to more specific terms (1):
Egfr
